Organism: Bos taurus
Source: Gene Ontology annotations
Aspect: cellular component
Evidence codes: IBA biological aspect of ancestor

Genes annotated directly (1):
- ITGA2: part of, IBA

GO term: integrin alpha2-beta1 complex
An integrin complex that comprises one alpha2 subunit and one beta1 subunit.
Identifier: GO:0034666
Synonyms: VLA-2 complex
Parent terms: is a integrin complex
